microRNA set: platelet dense granule organization (GO:0060155)
Species: Mus musculus
Database: miEAA, GO Annotations indirect mature

microRNAs (62):
mmu-miR-329-3p, mmu-miR-181d-5p, mmu-miR-10a-5p, mmu-miR-804, mmu-miR-33-5p, mmu-miR-339-5p, mmu-miR-9-5p, mmu-miR-185-5p, mmu-miR-449c-5p, mmu-miR-30e-5p, mmu-miR-15a-5p, mmu-miR-340-5p, mmu-miR-1199-5p, mmu-miR-706, mmu-miR-34a-5p, mmu-miR-181a-5p, mmu-miR-369-3p, mmu-miR-33-3p, mmu-miR-1958, mmu-miR-1953, mmu-miR-124-3p, mmu-miR-181c-5p, mmu-miR-34b-5p, mmu-miR-3109-3p, mmu-miR-546,
mmu-miR-34c-5p, mmu-miR-292a-5p, mmu-miR-758-3p, mmu-miR-144-3p, mmu-miR-449b, mmu-miR-301b-3p, mmu-miR-290a-5p, mmu-miR-3089-5p, mmu-miR-3062-5p, mmu-miR-3473a, mmu-miR-362-3p, mmu-miR-665-3p, mmu-miR-216a-5p, mmu-miR-1943-5p, mmu-miR-136-5p, mmu-miR-466f-3p, mmu-miR-199a-3p, mmu-miR-17-5p, mmu-miR-374b-5p, mmu-miR-26a-5p, mmu-miR-717, mmu-miR-449a-5p, mmu-miR-19b-3p, mmu-miR-1195, mmu-miR-199b-3p,
mmu-miR-1843a-5p, mmu-miR-5135, mmu-miR-125a-3p, mmu-miR-10b-5p, mmu-miR-223-3p, mmu-miR-3097-3p, mmu-miR-181b-5p, mmu-miR-3076-5p, mmu-miR-709, mmu-miR-1946b, mmu-miR-882, mmu-miR-425-5p
